GO0034362 low density lipoprotein particle
Mus musculus, miEAA, miRWalk GO mature

microRNAs (4):
mmu-miR-19b-3p, mmu-miR-223-3p, mmu-miR-301b-3p, mmu-miR-122-5p
